# paroxysmal nonkinesigenic dyskinesia 3

Organism: Danio rerio
Source: Alliance of Genome Resources disease annotations
Evidence codes: IEA electronic annotation

A dystonia characterized by epilepsy and attacks of dystonic or choreathetotic movements, which may coexist or occur singly, that has material basis in heterozygous mutation in the KCNMA1 gene on chromosome 10q22.

Associated genes (2):
- kcnma1a (potassium calcium-activated channel subfamily M alpha 1a): implicated via orthology, IEA based on KCNMA1 (Hsa), slo (Dme)
- kcnma1b (potassium calcium-activated channel subfamily M alpha 1b): implicated via orthology, IEA based on KCNMA1 (Hsa), slo (Dme)

Identifier: DOID:0070442
Synonyms: generalized epilepsy and paroxysmal dyskinesia; GENERALIZED EPILEPSY-PAROXYSMAL DYSKINESIA SYNDROME; generalized epilepsy with paroxysmal dyskinesia; GEPD; paroxysmal nonkinesigenic dyskinesia 3 with or without generalized epilepsy; PNKD3
Parent terms: is a autosomal dominant disease; is a choreatic disease; is a generalized epilepsy; is a dystonia
